# female germline ring canal stabilization

Organism: Drosophila melanogaster
Source: Gene Ontology annotations
Aspect: biological process
Evidence codes: IMP mutant phenotype

Maintenance of the structural integrity of the ring canals connecting the female germline cyst.

Genes annotated directly (5):
- Src64B (Src oncogene at 64B): involved in, IMP PMID:9655810
- Msp300 (Muscle-specific protein 300 kDa): involved in, IMP PMID:16337624
- SCAR (SCAR): involved in, IMP PMID:11854309
- Rok (Rho kinase): involved in, IMP PMID:16887114
- nesd (nessun dorma): involved in, IMP PMID:21187330

Identifier: GO:0008335
Parent terms: is a actomyosin structure organization; part of ovarian nurse cell to oocyte transport
